# mesodermal cell differentiation (GO:0048333)

Organism: Mus musculus
Source: miEAA, GO Annotations indirect mature

microRNAs (16):
- mmu-let-7a-5p
- mmu-miR-758-3p
- mmu-miR-20a-5p
- mmu-miR-15a-5p
- mmu-miR-339-5p
- mmu-miR-106b-5p
- mmu-miR-33-5p
- mmu-miR-1264-3p
- mmu-miR-185-5p
- mmu-miR-138-5p
- mmu-miR-503-5p
- mmu-miR-30a-5p
- mmu-miR-17-5p
- mmu-miR-196a-5p
- mmu-miR-541-5p
- mmu-miR-148a-3p
